endothelial cell-cell adhesion (GO:0071603)
Homo sapiens, miEAA, GO Annotations indirect mature

microRNAs (8):
hsa-miR-615-3p hsa-miR-30c-5p hsa-miR-335-5p hsa-miR-30a-5p hsa-miR-155-5p hsa-miR-1-3p hsa-miR-124-3p hsa-miR-142-3p
